Curated Gene Ontology annotations of one organism
Evidence codes: ISS sequence or structural similarity

alcohol dehydrogenase (NAD+) activity (molecular function, GO:0004022)
- Adh (Alcohol dehydrogenase): enables, ISS

Organism: Drosophila madeirensis
